# negative regulation of cardiac muscle cell myoblast differentiation (GO:2000691)

Organism: Mus musculus
Source: miEAA, GO Annotations indirect mature

microRNAs (2):
- mmu-let-7b-5p
- mmu-miR-34b-5p
